TG(22:4(7Z,10Z,13Z,16Z)/20:2n6/22:6(4Z,7Z,10Z,13Z,16Z,19Z))
Homo sapiens, Harmonizome dataset HMDB Metabolites of Enzymes

Link: http://www.hmdb.ca/metabolites/HMDB54800
Set type: metabolite
Association: protein-metabolite associations by manual literature curation
Measurement: association by literature curation

Genes (34):
- APOA1 (apolipoprotein A1)
- APOA4 (apolipoprotein A4)
- APOA5 (apolipoprotein A5)
- APOB (apolipoprotein B)
- APOC3 (apolipoprotein C3)
- APOE (apolipoprotein E)
- CD36 (CD36 molecule (CD36 blood group))
- CEL (carboxyl ester lipase)
- CES1 (carboxylesterase 1)
- CETP (cholesteryl ester transfer protein)
- CPT1A (carnitine palmitoyltransferase 1A)
- CPT1B (carnitine palmitoyltransferase 1B)
- CPT2 (carnitine palmitoyltransferase 2)
- DGAT1 (diacylglycerol O-acyltransferase 1)
- DGAT2 (diacylglycerol O-acyltransferase 2)
- LIPA (lipase A, lysosomal acid type)
- LIPC (lipase C, hepatic type)
- LIPE (lipase E, hormone sensitive type)
- LIPF (lipase F, gastric type)
- LIPG (lipase G, endothelial type)
- LPL (lipoprotein lipase)
- MGLL (monoglyceride lipase)
- MOGAT1 (monoacylglycerol O-acyltransferase 1)
- MOGAT2 (monoacylglycerol O-acyltransferase 2)
- MOGAT3 (monoacylglycerol O-acyltransferase 3)
- MTTP (microsomal triglyceride transfer protein)
- P4HB (prolyl 4-hydroxylase subunit beta)
- PLB1 (phospholipase B1)
- PNLIP (pancreatic lipase)
- PNLIPRP1 (pancreatic lipase related protein 1)
- PNLIPRP2 (pancreatic lipase related protein 2 (gene/pseudogene))
- PNPLA3 (patatin like domain 3, 1-acylglycerol-3-phosphate O-acyltransferase)
- PNPLA4 (patatin like domain 4, phospholipase and triacylglycerol lipase)
- SLC27A1 (solute carrier family 27 member 1)
